Gene set: promoter in MM
Species: Homo sapiens
Database: Enrichr library Enrichr Users Contributed Lists 2020
Set type: gene lists contributed by users
Resource: https://maayanlab.cloud/Enrichr

Genes (416):
THBD, FANK1, MAST1, ADGRA3, CELA2B, TSPAN4, SULT1A3, TTYH2, YRDC, PLEK, B3GLCT, CCT5, R3HCC1, WDR77, LILRB5, TMEM240, AAMP, PRMT7, KCNB1, CTBP1, ATP6V1E1, PIAS1, GPR27, HAAO, HOXC10,
TUBAL3, UBR5, TYW5, RIC8A, CLN3, GPRC5C, DUOX2, HDAC5, MGRN1, CDKN2D, NASP, TDP2, ACHE, BAIAP3, PPP2R2A, ALDH16A1, SELENOM, RTN2, HEBP1, BHLHE23, SLC34A2, NEK8, SLC22A3, TBC1D1, CSAD,
CGB2, ING3, CDC50CP, TCP1, UBE2D3, KLK7, CYB5R2, KCNK2, SPATA3, NPAS3, LILRA6, DDX59, HTATIP2, XPOT, SMLR1, CCT2, TMEM196, SMC1B, CELA2A, CORO6, KCNQ3, AVP, MAN1B1, HNRNPH2, LNX2,
SLFN12L, FEM1A, DBX1, ITIH4, CMPK2, SEPSECS, TAPT1, CGB3, SENP2, PLEKHG5, AGER, LYRM2, NHLRC1, MYO10, ESCO2, HEG1, KLK1, KRTAP9-8, KRTAP9-3, LIMD1, RPL3L, LMNTD2, DEFB1, SH3YL1, APH1A,
F8, SLCO3A1, RCOR1, HLA-DQB2, LACTB, ANKRD60, RPL7A, KIAA1958, PARP10, DUOXA2, ART1, RAD18, SULT1A4, DUSP8, EFTUD2, AFG2A, DNAJC8, B4GALT7, TIMM10, ARRB1, RPP38, LRRC14, UPK3A, EXOC3, HPS4,
KRTAP9-7, PARL, POLR2E, VPS9D1, COBLL1, EML1, POLD3, ZNF771, TRIM16, UQCRFS1, GPNMB, VPS53, CXCL1, RBBP7, MOGAT1, LILRA2, IKZF2, FAM177A1, PITPNM3, ZFP36L1, TXNRD3, ASIC1, DROSHA, TMEM176B, PPP1R1B,
PCSK4, N4BP2L2, MTMR10, KRTAP9-9, DOCK8, CASKIN2, CA2, WTAP, REM2, DYNC1I1, KHNYN, RIPOR1, SULT1A2, NEU4, HS3ST6, NFATC2IP, PROZ, PTAR1, CENPH, KRTAP19-5, PECR, CTU2, TUBA4A, ACSL6, MCM9,
PAN3, MPV17L2, MFSD11, TRIM10, SH3RF3, METTL1, CSTB, HLA-DRB1, DDRGK1, RHCE, TEAD2, ECH1, QPCTL, SIVA1, CHMP1A, DOK2, LY6E, SRPRA, SPATA31E1, TICRR, CLEC6A, ITGA2, POLI, COL16A1, TAS1R2,
PRR11, ADAM11, PPT2, DDX55, PHLDB1, SERPINA11, KRTAP19-3, PDCD5, ZZEF1, CAMSAP3, HEATR6, TESMIN, UBE2O, CANX, DZIP1L, LILRA4, GON4L, PIGO, C2CD3, RNF32, WFDC3, NOX4, GEMIN2, JKAMP, TMEM11,
FCER1G, GHR, RGL1, SHOX2, ATXN1L, CHID1, SAMD4B, A1BG, CDKL3, MMP23B, ATMIN, MYO1F, ZSCAN30, ATIC, PRTN3, SUSD1, UNC13D, CRYBG1, SPATS2L, ZDHHC3, PPP1R18, AOC3, TAB2, FBP1, CYP27B1,
KGD4, EIF4G2, LHX3, CSTF3, TBC1D9B, IL3, BCAR1, KIF1C, SURF1, CGB1, YY1AP1, UQCRFS1P1, CUL3, LHB, IFNLR1, CXCL2, PAQR5, UBR7, GXYLT2, TRPM4, NADK2, LILRA3, MALAT1, PHKG1, GGA3,
TP53INP1, LILRB2, GFRA3, IK, CHD1L, QPCT, PRM2, CYBRD1, NUP188, ALKBH1, GPR162, CHDH, TBC1D31, DUT, WDR7, PON1, KRTAP9-4, ANP32D, CGB5, TTC22, DRC11, PPP2R2C, KRTAP9-2, HLA-DRB5, KLF17,
LILRA1, CGB7, MFSD6L, HLA-DRB4, CHAC1, ATOX1, LILRB1, OR52W1, BCKDHA, TFB1M, LRRC27, TSC22D3, APOOL, SUCLG1, HLA-DRB3, RUNDC1, EIF2A, NPY4R, ZFPL1, KRAS, ERCC8, ACSS2, KCNIP4, PMPCA, WDR27,
CGB8, GALNS, P3H3, KRTAP19-1, MADCAM1, TBC1D20, CFAP184, SLFN12, PLEKHA7, L3HYPDH, BARD1, UCHL1, BNIP2, ACOX3, DUSP23, ABHD17B, NCR3, KIAA1328, CTRB2, MRPL52, TJP2, TTLL12, EIF3L, HOXC12, RRP8,
KBTBD4, MOB1A, FLNC, CTRB1, CMTM4, ALDOA, SLC67A1, NDUFS6, SPOCK2, ISG15, RAPGEF5, PCGF2, BOC, CA9, OR4C3, BMP1, PKDREJ, PHF23, LACC1, RASSF7, CACTIN, DECR2, OVOL3, TEX261, CXCL3,
KRTAP19-6, ATG4D, PKP3, PTK2B, DMRTA1, NRSN1, TRIM16L, PCK2, TET3, HLA-DQB1, KLHL21, RPS8, ATP6V1B1, RHD, SOCS1, NUTM1, PPP1R14B, SDR39U1, PSMA2, CYP2E1, ZNRF4, HACD3, SH3PXD2A, HDHD5, KRTAP9-6,
WDR97, CPSF7, DDX54, DISP2, DRC8, SULT1A1, ADGRF2P, BSX, INTS11, IQGAP1, OR10Q1, IL27RA, CAMKK1, LYPD5, NPY4R2, FLOT2
